Organism: Homo sapiens
Source: DSigDB
Evidence: ChEMBL activity

Targets (7):
- ALB (albumin)
- CYP1A2 (cytochrome P450 family 1 subfamily A member 2)
- CYP2C19 (cytochrome P450 family 2 subfamily C member 19)
- CYP2C9 (cytochrome P450 family 2 subfamily C member 9)
- CYP2D6 (cytochrome P450 family 2 subfamily D member 6 (gene/pseudogene))
- CYP3A4 (cytochrome P450 family 3 subfamily A member 4)
- EHMT2 (euchromatic histone lysine methyltransferase 2): Potency 10000.0 nM

Compound: phenylbutazone
